# PMC6331438-Data Sheet 1.docx-0-The Up-Regulated Genes Predicted To Encode Secretory-Blood Proteins 2

Organism: Homo sapiens
Source: Enrichr library Rummagene signatures
Set type: gene sets mined from supplementary tables of open-access papers
Resource: https://rummagene.com/

Labelled up (119):
RIMKLB TEP1 TF SGK3 INHBB NEXN PON2 GAREM2 ITPRIP C8orf44-SGK3 CRISPLD2 CTSS RDH5 GALNT15 TGFBR1 TRAPPC10 MGME1 KDM5A PHKA1 ANGPTL4 CSRP2 TNFRSF1A TGFB2 BEST1 ANXA2
RASGRP3 AKR1C2 BCAN TGM2 TNFRSF10A AGO3 PADI2 MCM7 IRAG1 DDR1 KDSR FCGRT CYP2J2 LIMK2 TMED10 SMOX TNFRSF10B SMC3 ECM2 BGN SMOC1 CEBPD AKR1C1 TMED4 ACSS1
PRELP LYN GPC4 ANXA3 SHC4 SMC1A AASS STOX1 ADAMTS1 AIFM3 IL17D AKR1C3 LDLRAD3 PLEKHA7 INPP5D GSN TNFRSF10D SPON1 CAPN2 CD300A ANXA2P2 BDH2 NPL NFATC1 IRF2BP2
FMO2 NASP SAMHD1 STAT3 TNFRSF10C UHRF1 IKBKB EFNA1 DLL1 APOC1 CCN1 PPP1R16B COL4A5 KLHL21 CRTAP CHI3L1 HEPH RO60 TCIRG1 GRB10 GNA13 LIX1 BMPR1B TNPO1 STAG2
TGFB3 RIN2 TIMP1 BMPR1A UGT8 RAPGEF3 MFNG IP6K3 PLOD3 PTTG1IP LSS PFKFB3 PRDM16 LGI4 CLIC1 EFHC2 AKR1C4 MLKL RNF135

Study: PMC6331438
